Transcription factor: ZNF358 (zinc finger protein 358)
Species: Homo sapiens
Database: ChEA3 tissue library, hematopoietic
Content: genes co-expressed with the factor in samples of this tissue

Co-expressed genes (300):
SCAF1, ATN1, ERF, MTA1, SF3A2, FBXL19, FSCN1, ARHGDIA, MAZ, NELFB, DBN1, LZTS2, NACC1, ZBTB12, ZNF768, SDF4, CTXN1, CCDC106, GANAB, TRAF7, MTSS2, PRRC2A, ACTN4, TLE5, BTBD2,
NSMF, SLC4A2, VAT1, NFE2L1, EMILIN1, PSMD3, TRIM28, PRR12, SPINDOC, AP1S1, CENPB, CLSTN1, KHSRP, APP, GAL3ST3, PCBP4, HNRNPUL2-BSCL2, RALY, SENP3, AKT1, LRFN4, SEC61A1, CCDC85B, ATXN2L, PACSIN3,
PKN1, ZNF598, CDH24, EVA1B, SREBF2, ZNF512B, PTBP1, SCARF2, ZNF219, DVL1, ARHGEF25, CIC, PTMS, DGCR2, ZDHHC8, BAG6, GDF1, TTYH3, STMN3, EEF2, TBC1D9B, HNRNPUL1, RPL13, U2AF2, LMNB2,
HMGA1, TMEM198, KDM5C, YKT6, DCAF15, CBARP, CNOT12, GRIK5, CHPF2, APH1A, CTB-50L17.10, RPS2P5, KLF16, USP5, HRAS, PKM, MGAT4B, TELO2, LRP5, TPM4, PPP6R1, TNRC18, LMF2, MAP7D1, NUCB1,
HOXD4, SSBP4, MARCKSL1, ANAPC2, RAC3, PPDPF, PCYT2, KLC2, ZC3H7B, EIF4G1, CLPTM1, ARFGAP1, SLC39A7, TNPO2, RPS2, PRPF19, AC009336.19, EGFL7, NCOR2, EIF5A, SCYL1, IQCJ-SCHIP1, RPL28, UNC5B, ZNF664,
KCTD17, DDX54, ZNF777, KEAP1, FASN, INPPL1, GNB1, MBOAT7, DPYSL4, LYL1, CSNK1G2, UBE2M, CHERP, HDLBP, PFN2, ABCA3, AP3D1, TMEM129, ATP2A2, CD81, PACS1, VAX2, VARS1, RAVER1, B4GALNT4,
GNB2, DAZAP1, RTL5, NDST1, SART1, MTA2, SNRNP70, SCRIB, TGFB1, RPL7A, TIMP2, UBA1, MEX3A, EIF4H, TBC1D16, NCS1, LSS, PIEZO1, NEURL4, SMARCB1, TRIO, SFRP1, SLC52A2, YWHAG, HOXD8,
PCNX3, TSC22D4, INO80E, ILF3, DAB2IP, FAM222A, MLF2, DOK4, CEP131, FADS2, TMEM102, CNOT3, GLIS2, CFL1, LAMP1, NOP53, ATAD3A, RCC2, RAI1, HNRNPL, CTC-281F24.5, MVD, CARM1, ATP1A1, G6PD,
RCOR2, HSPG2, HDGF, CAPN15, HSF1, TMEM250, SURF4, HOXC5, ABL1, CH17-140K24.5, H2AX, BCHE, PPP1R14B, SLC39A14, RBM42, HNRNPA0, SKI, MRPS34, IGSF9B, WDR5, DPP7, VPS37D, CHPF, ZNF865, ANKRD52,
INTS1, ZNF428, CALM3, PLCG1, ELK1, TBX2, SEPTIN9, TBX3, USP20, MZT2B, SYDE1, INO80B-WBP1, CCDC188, CORO1B, ARHGEF2, CHTF8, YWHAQ, SND1, PRRX2, ABHD16B, ADAT3, TTLL12, TWIST1, SMARCD1, TUBB3,
NOP9, SH3PXD2B, NUMA1, STUB1, GOLGA2P7, CALR, SREBF1, CEP170B, MMP2, NOMO1, RRBP1, UBE2S, SBF1, SHC1, SCD, SYNGAP1, CAPN1, FGFRL1, NFKBIL1, RAB11B, UCHL1, GSK3A, SERPINH1, PRRC2B, SNX7,
GTPBP6, GATA2, DYNLL2, HOXC8, TSPAN4, ENG, HOXD9, PPAN-P2RY11, PCOLCE, QSOX1, ADGRL1, NIBAN2, UBALD1, RP11-5A19.5, MACROH2A2, SNAPC2, SMG5, HYOU1, ST3GAL4, TAOK2, TMEM259, RPL37A, EMD, FLNA, HNRNPUL2
